Transcription factor: ZNF211 (zinc finger protein 211)
Species: Homo sapiens
Database: ChEA3 tissue library, urinary
Content: genes co-expressed with the factor in samples of this tissue

Co-expressed genes (300):
ZNF816, CTD-2331H12.5, AC006116.20, ZNF846, LONP2, IPO5P1, KIF28P, ZNF518A, ATOSA, CACNB2, CTD-2331H12.8, NBPF1, GTF2I, TRIM17, USP3, ZNF586, ZNF808, ZNF671, FBXW8, PCGF3, ZNF154, RP11-255H23.2, ZNF559-ZNF177, FAM219B, ZNF525,
TMEM260, GUCY2C, OR5E1P, SPDYE5, AP1G2, NBPF11, ZNF417, ZNF140, ZNF337, JRK, ENTPD3, FDPSP7, SPDYE1, ZNF528, ZNF561, ADAD2, ZNF137P, ZNF304, ZNF75D, RP5-1021I20.4, ZNF600, CFAP44, POLR1HASP, ZFP90, ADAM20,
ZNF160, LIMD1, VDAC1P8, LRRC37BP1, ZNF776, VIPR1, RP11-1023L17.1, RP11-419C5.2, UHRF2P1, NUTM2B, RP11-184J23.2, TMC7, TBC1D2B, ZNF564, LRRC37A16P, TULP4, ZNF91, BMS1P2, BTBD3, RP11-252A24.2, NBPF3, CICP14, ANKRD20A5P, HMGN2P35, RP11-23J18.1,
IQANK1, ZNF321P, ARMCX4, ZNF552, TAOK1, ATP2C2, NBPF12, ZNF266, MLYCD, MCTP2, ZNF761, AF011889.5, NSUN6, ZBTB1, SMG1P1, RP11-295P9.13, DGKH, RPL18P10, ZNF433, ZNF254, GHRL, RP11-705C15.2, RP11-507K12.1, ZNF415, RAB40A,
FRY, IRAG2, ZNF626, AC002429.5, ZNF468, FBXL13, RAB11FIP1P1, ZNF813, RP11-43F13.1, CSPG4P10, ZNF33A, NUTM2D, AGAP9, IQCH, TBX3, AC007875.2, SERINC5, CYP4F35P, RP11-15H20.8, ZNF33B, KRTAP5-7, SDR42E1, STK32A, SIAH1, ZNF839P1,
ZNF41, ZNF440, RRN3P3, SLC7A4, SLC35E2B, ZDHHC20, RCAN3, RP11-574K11.31, CTB-20D2.1, ZNF701, PARGP1, LINC00431, CLCP1, TAF1, ZNF133, ZBED5, ZMYM2, ZNF550, CSNK1A1P1, CSNK1G1, DYNC1LI2, CYP4F29P, CCSER1, LRRC37B, NFATC3,
ZNF322, JMJD7-PLA2G4B, INTS3, ZFP62, NDUFS5P1, RPL37P1, MTERF1, TTC6, WASH5P, SPG11, RP1-283E3.4, HECTD2, FER1L4, PGGT1B, ANKRD50, BMS1P3, USP31, TANC2, RBM5, NUMA1, GANC, SETMAR, NPAS2, KRTAP5-9, ZNF839,
MAML3, SPDYE15, LRRC37A17P, DET1, EIF2AK3, CDC42EP3P1, AGAP5, ZNF699, NFAT5, ZNF718, ST3GAL5, PFN1P2, CYP19A1, CYP4F12, AGAP4, ZNF248, CC2D2B, NKAPP1, OR10AB1P, ZNF443, ZNF662, CROCCP2, RP11-274B21.2, AGO4, STARD5,
ZNF439, SGPL1, ADAM20P1, OVCH2, KIF27, EIF4BP5, ZNF845, KDM4A, SLC68A2P, AP000769.1, DIP2C-AS1, AGAP6, RP11-96C23.11, CTC-527H23.1, PDPR, GCNT4, ZNF83, MAPKBP1, SUGT1P3, DDX18P5, TAS2R12P, ZNF134, LCOR, ZNF702P, SDHAP1,
CYP4Z2P, RP11-697N18.3, IL9R, DHRS2, ZNF558, ZNF587B, SLC14A1, AC068279.3, YLPM1, EVX1, ZNF28, EMP2, TAB3, RP1-95L4.2, ACP6, PPP2R2D, TIMM23B, CSNK1A1, INPP4B, TEN1-CDK3, KARS1P1, TBC1D3B, RP1-315G1.1, ARFGEF3, BTBD16,
CD99P1, SPDYE2B, DNMBP, PPFIBP2, STXBP5, RP11-496H1.1, ARAP2, ANOS2P, DIS3L2, RP11-477J21.2, NPIPB5, FAM231D, ARSLP1, GTF2IP12, RP11-488L18.4, RP11-420A21.1, HEATR4, FBXO25, ERMAP, BNIP3P26, RP11-949J7.8, SPDYE6, SPDYE3, ACTR3C, TSSK1B,
KRTAP5-10, GUSBP9, ZNF611, SMIM8, SULT1A3, ZNF512, MEAK7, CRAMP1, PFN1P4, CMYA5, RP5-1173I20.1, RP11-384K6.6, ZNF780B, BNIP3P16, HOXB3, PLEKHH1, IKZF2, HMBOX1, RAD52, ATF7, CRIPTOP5, ZNF708, ZNF320, ZNF790, OR2C3
